# neutral lipid storage disease

Organism: Homo sapiens
Source: Harmonizome dataset DISEASES Text-mining Gene-Disease Association Evidence Scores
Set type: disease
Association: gene-disease associations from automated text-mining of biomedical literature
Measurement: association by text-mining

A lipid storage disease that is characterized by accumulation of triglycerides in the cytoplasm of leukocytes, muscle, liver, fibroblasts, and other tissues. (Human Disease Ontology, DOID_0050729)

Genes (30):
- ABHD5 (abhydrolase domain containing 5, lysophosphatidic acid acyltransferase)
- PNPLA2 (patatin like domain 2, triacylglycerol lipase)
- PLIN1 (perilipin 1)
- ETFDH (electron transfer flavoprotein dehydrogenase)
- AADAC (arylacetamide deacetylase)
- ETFB (electron transfer flavoprotein subunit beta)
- PLAAT3 (phospholipase A and acyltransferase 3)
- SLC22A5 (solute carrier family 22 member 5)
- PLIN2 (perilipin 2)
- GYG1 (glycogenin 1)
- AGK (acylglycerol kinase)
- GJB4 (gap junction protein beta 4)
- DGAT2 (diacylglycerol O-acyltransferase 2)
- FA2H (fatty acid 2-hydroxylase)
- ENO3 (enolase 3)
- CPT2 (carnitine palmitoyltransferase 2)
- LPIN1 (lipin 1)
- ACADVL (acyl-CoA dehydrogenase very long chain)
- ETFA (electron transfer flavoprotein subunit alpha)
- ALDH3A2 (aldehyde dehydrogenase 3 family member A2)
- GJB3 (gap junction protein beta 3)
- PPARGC1B (PPARG coactivator 1 beta)
- TAFAZZIN (tafazzin, phospholipid-lysophospholipid transacylase)
- PNPLA6 (patatin like domain 6, lysophospholipase)
- CHKA (choline kinase alpha)
- PPARGC1A (PPARG coactivator 1 alpha)
- LIPE (lipase E, hormone sensitive type)
- GBA1 (glucosylceramidase beta 1)
- FKTN (fukutin)
- DAG1 (dystroglycan 1)
